# AP001053.11

Organism: Homo sapiens
Source: miEAA, NPInter mature

microRNAs (36):
- hsa-miR-106a-3p
- hsa-miR-106b-3p
- hsa-miR-1224-3p
- hsa-miR-130a-3p
- hsa-miR-135b-5p
- hsa-miR-146a-3p
- hsa-miR-146b-5p
- hsa-miR-151a-3p
- hsa-miR-185-3p
- hsa-miR-187-3p
- hsa-miR-20b-3p
- hsa-miR-23a-3p
- hsa-miR-23b-3p
- hsa-miR-23c
- hsa-miR-27b-3p
- hsa-miR-3184-3p
- hsa-miR-324-3p
- hsa-miR-331-3p
- hsa-miR-338-3p
- hsa-miR-346
- hsa-miR-423-5p
- hsa-miR-424-5p
- hsa-miR-4306
- hsa-miR-4458
- hsa-miR-4500
- hsa-miR-4644
- hsa-miR-486-3p
- hsa-miR-519d-3p
- hsa-miR-526b-3p
- hsa-miR-582-3p
- hsa-miR-6504-3p
- hsa-miR-665
- hsa-miR-7-2-3p
- hsa-miR-7153-5p
- hsa-miR-758-3p
- hsa-miR-93-3p
